# TG(18:0/18:4(6Z,9Z,12Z,15Z)/22:5(4Z,7Z,10Z,13Z,16Z))

Organism: Homo sapiens
Source: Harmonizome dataset HMDB Metabolites of Enzymes
Set type: metabolite
Association: protein-metabolite associations by manual literature curation
Measurement: association by literature curation

Genes (34):
- APOC3 (apolipoprotein C3)
- MGLL (monoglyceride lipase)
- DGAT2 (diacylglycerol O-acyltransferase 2)
- PLB1 (phospholipase B1)
- LIPF (lipase F, gastric type)
- CES1 (carboxylesterase 1)
- APOB (apolipoprotein B)
- CPT1A (carnitine palmitoyltransferase 1A)
- CPT2 (carnitine palmitoyltransferase 2)
- MTTP (microsomal triglyceride transfer protein)
- APOE (apolipoprotein E)
- PNPLA3 (patatin like domain 3, 1-acylglycerol-3-phosphate O-acyltransferase)
- MOGAT1 (monoacylglycerol O-acyltransferase 1)
- P4HB (prolyl 4-hydroxylase subunit beta)
- PNLIP (pancreatic lipase)
- CEL (carboxyl ester lipase)
- MOGAT2 (monoacylglycerol O-acyltransferase 2)
- CPT1B (carnitine palmitoyltransferase 1B)
- APOA4 (apolipoprotein A4)
- CD36 (CD36 molecule (CD36 blood group))
- APOA1 (apolipoprotein A1)
- PNLIPRP1 (pancreatic lipase related protein 1)
- LIPE (lipase E, hormone sensitive type)
- DGAT1 (diacylglycerol O-acyltransferase 1)
- LIPC (lipase C, hepatic type)
- LIPA (lipase A, lysosomal acid type)
- PNLIPRP2 (pancreatic lipase related protein 2 (gene/pseudogene))
- PNPLA4 (patatin like domain 4, phospholipase and triacylglycerol lipase)
- APOA5 (apolipoprotein A5)
- CETP (cholesteryl ester transfer protein)
- MOGAT3 (monoacylglycerol O-acyltransferase 3)
- LIPG (lipase G, endothelial type)
- LPL (lipoprotein lipase)
- SLC27A1 (solute carrier family 27 member 1)

Link: http://www.hmdb.ca/metabolites/HMDB45335
